Organism: Mus musculus
Source: Alliance of Genome Resources disease annotations
Evidence codes: IEA electronic annotation

Associated genes (1):
- Gjb2 (gap junction protein, beta 2): implicated via orthology, IEA based on GJB2 (Hsa)

Disease: Bart-Pumphrey syndrome
A syndrome that is characterized by leukonychia, wart-like skin growths, palmoplantar keratoderma and hearing loss, has material basis in heterozygous mutation in the GJB2 gene on chromosome 13q12.
Identifier: DOID:0050658
Synonyms: BAPS; knuckle pads, leukonychia, and sensorineural deafness; knuckle pads, leukonychia, deafness, and keratosis palmoplantaris
Parent terms: is a autosomal dominant disease; is a sensorineural hearing loss; is a syndrome; is a palmoplantar keratosis; is a Multiple Abnormalities
